SMU1
Homo sapiens, Harmonizome dataset Pathway Commons Protein-Protein Interactions

smu-1 suppressor of mec-8 and unc-52 homolog (C. elegans).  (NCBI Entrez Gene Database, 55234)

Link: http://www.ncbi.nlm.nih.gov/gene/55234
Set type: interacting protein
Association: protein-protein associations from low-throughput or high-throughput protein-protein interaction data
Measurement: association by data aggregation

Genes (696):
A1CF, ABCF1, ABLIM1, ABLIM3, ABT1, ACIN1, ACLY, ACOT9, ACTC1, ACTG1, ACTG2, ACTN1, ACTN4, ACTR2, ACTR3, ADD1, ADD3, AGGF1, AIMP1, AIMP2, AKAP8, ALYREF, ANXA2, ANXA6, AP2A1,
AP2B1, AP2M1, AP2S1, APEX1, API5, ARMC8, ARPC1A, ARPC2, ARPC3, ARPC4, ARPC5, ARRB1, ASCC3, ASF1A, ASPH, ATAD3A, ATE1, ATIC, ATP5F1A, AUH, BCLAF1, BMI1, BUD23, BYSL, C19orf53,
CAMK2D, CAPRIN1, CAPZB, CBLB, CBR1, CCAR1, CCDC124, CCM2L, CCT2, CCT3, CCT4, CCT5, CCT6A, CCT7, CD2BP2, CD59, CDC5L, CFL1, CFL2, CHCHD1, CHM, CIRBP, CKAP5, CLPB, CNP,
COBLL1, COPS6, COPS8, CORO1B, CORO1C, CPSF1, CPSF2, CPSF6, CPSF7, CS, CSDE1, CSNK2B, CTNND1, CTTN, CUL3, CUL4B, CWF19L1, DAPK3, DARS1, DAZAP1, DBN1, DBR1, DDB1, DDX1, DDX17,
DDX18, DDX19B, DDX21, DDX39B, DDX3X, DDX3Y, DDX42, DDX46, DDX47, DDX5, DDX54, DDX55, DDX6, DECR1, DHRS2, DHX15, DHX16, DHX38, DHX9, DIS3, DKC1, DLD, DLST, DNAH1, DNAJA2,
DNAJC9, DPY30, DRG1, DST, DTL, DTYMK, DUS3L, DUT, DYNLL1, EEF1A1, EEF1E1, EEF1G, EEF2, EFTUD2, EGFR, EHHADH, EIF2S1, EIF2S2, EIF2S3, EIF3A, EIF3B, EIF3C, EIF3D, EIF3E, EIF3F,
EIF3L, EIF4A1, EIF4A3, EIF4B, EIF4E, EIF4G1, EIF4H, EIF5B, ELAVL1, EMD, EMG1, EML4, EPB41L2, EPPK1, EPRS1, ERI1, ESF1, EWSR1, EXOSC4, EXOSC6, FAF1, FARP1, FASTKD2, FBL, FEN1,
FHOD1, FLII, FLNA, FLNB, FN1, FSCN1, FUBP1, FUS, FXR1, G3BP1, G3BP2, GAR1, GEMIN5, GMFB, GPATCH4, GPKOW, GRB2, GRB7, GRWD1, GSN, GSTM1, GSTM3, GSTP1, GTF2B, GTF2E1,
GTF2E2, GTF2I, GTPBP1, GTPBP10, GUF1, H1-0, H1-10, H1-2, H1-4, H1-5, H2AC19, H2BC9, H3-3A, H3C2, H4C6, HADHB, HARS1, HARS2, HDLBP, HEXIM1, HEXIM2, HKDC1, HMGB1, HMGB2, HMGB3,
HNF4A, HNRNPA0, HNRNPA1, HNRNPA2B1, HNRNPA3, HNRNPAB, HNRNPC, HNRNPD, HNRNPDL, HNRNPF, HNRNPH1, HNRNPH2, HNRNPH3, HNRNPK, HNRNPL, HNRNPLL, HNRNPM, HNRNPR, HNRNPU, HS2ST1, HSDL2, HSP90AB1, HSP90B1, HSPA1B, HSPA1L,
HSPA5, HSPA8, HSPA9, HSPB1, HSPD1, HTRA1, IARS1, IGF2BP1, IGF2BP2, IGF2BP3, IK, ILF2, ILF3, IMP3, IMPDH2, IPO7, IQGAP1, ITPR3, KARS1, KDM4B, KHDRBS1, KHSRP, KPNA2, KPNB1, KRT17,
KRT18, KRT7, KRT8, LAD1, LARP1, LARS1, LDHA, LIG3, LIMA1, LMNA, LMO7, LONP1, LRPPRC, LRRC47, LRRC59, LRRFIP2, LSM1, LSM14A, LSM14B, LSM2, LSM3, LSM4, LSM6, LSM7, LUC7L,
LUC7L2, LUC7L3, LUZP1, LYZ, MAGED4, MAP1B, MAP4, MAP4K4, MARCKS, MARCKSL1, MARS1, MATR3, MCM3, MCM5, ME2, METTL1, MFAP1, MICU1, MIOS, MOGS, MPG, MPHOSPH10, MPRIP, MPST, MRFAP1L1,
MRM1, MRPL42, MRPS12, MRS2, MSH2, MSH6, MTDH, MTREX, MYBBP1A, MYCBP2, MYH10, MYH14, MYH9, MYL12A, MYL6, MYO18A, MYO1A, MYO1B, MYO1C, MYO3B, MYO6, NAA38, NARS1, NARS2, NCSTN,
NELFA, NELFB, NELFCD, NEXN, NFATC2IP, NME1, NME2, NMT1, NOA1, NOB1, NOC4L, NOLC1, NONO, NOP56, NOP9, NPLOC4, NPM1, NSUN2, NUCLEOLIN, NUDT21, NUP188, NUP214, NUP42, NUP62, NUP88,
NUP93, NUP98, NXF1, P4HB, PABIR2, PABPC1, PABPN1, PARP1, PAWR, PBXIP1, PCBP1, PCBP2, PCMT1, PDCD6, PDF, PDLIM7, PECR, PEG10, PEG3, PES1, PGD, PHGDH, PIP4K2A, PKM, PLEC,
PLK1, PLOD1, PLS3, POLA1, POLA2, POLD1, POLR1C, POLR2B, POLR2C, POLR2E, POLR2H, POLR3A, POLR3B, POLR3C, POLR3D, POLR3E, POLR3H, POLRMT, POP1, POP4, POP5, PPIA, PPP1CA, PPP1CB, PPP1R10,
PPP1R12A, PPP1R9B, PPP3CA, PPP6R3, PRDX1, PRIM1, PRIM2, PRKCI, PRKD2, PRKD3, PRKDC, PRMT1, PRMT5, PRP4K, PRPF19, PRPF31, PRPF6, PRPF8, PRRC2A, PSPC1, PTBP1, PTPN11, PUF60, PUS1, PUS7,
QARS, RABEP1, RACGAP1, RAE1, RAI14, RANBP2, RARS1, RBBP7, RBM10, RBM12, RBM14, RBM15, RBM19, RBM27, RBM3, RBM39, RBM42, RBM8A, RBMX, RCC1, RCC2, RECQL, RFC1, RFC4, RNMT,
RNPS1, RPL10, RPL12, RPL17, RPL18, RPL18A, RPL21, RPL22, RPL23, RPL23A, RPL24, RPL26, RPL26L1, RPL27, RPL27A, RPL3, RPL30, RPL31, RPL35, RPL35A, RPL36, RPL36A, RPL38, RPL4, RPL5,
RPL7, RPL8, RPLP2, RPN1, RPP30, RPP38, RPS10, RPS11, RPS12, RPS13, RPS14, RPS15A, RPS16, RPS17, RPS18, RPS2, RPS20, RPS23, RPS24, RPS25, RPS26, RPS27, RPS28, RPS29, RPS3,
RPS3A, RPS4X, RPS4Y1, RPS4Y2, RPS5, RPS6, RPS7, RPS8, RPS9, RRP12, RSL1D1, RTCA, RTCB, RTRAF, RUVBL1, RUVBL2, RXRB, S100A6, SAFB, SAFB2, SAP18, SART1, SCAF4, SCIN, SDAD1,
SEH1L, SERBP1, SERPINH1, SF3A1, SF3A2, SF3A3, SF3B1, SF3B2, SF3B3, SF3B5, SFPQ, SGPL1, SHC1, SHMT2, SIRT7, SLC25A3, SLC25A4, SLIRP, SMARCA5, SMARCC1, SMURF2, SND1, SNRNP200, SNRNP70, SNRPA,
SNRPA1, SNRPB2, SNRPC, SNRPD1, SNRPD2, SNRPD3, SNRPE, SOS1, SPATS2, SPATS2L, SPECC1, SPECC1L, SPTAN1, SPTBN1, SREK1, SRP14, SRP9, SRPRA, SRRT, SRSF1, SRSF10, SRSF11, SRSF2, SRSF3, SRSF4,
SRSF5, SRSF6, SRSF7, SRSF9, SSB, SSBP1, STRAP, SUB1, SUPT5H, SUPV3L1, SVIL, SYNCRIP, SYNPO, TAF15, TAOK2, TARDBP, TARS2, TBL2, TCP1, TFAM, TFAP2A, TFB2M, TFPI, THRAP3, THUMPD1,
TIA1, TIAL1, TJP1, TJP2, TLE1, TLE2, TLE3, TMED10, TMED2, TMED4, TMED9, TMEM214, TMOD3, TOP1, TOX4, TPBG, TPM1, TPM2, TRA2B, TRIM25, TRIM28, TRMT112, TRMT2A, TRMT6, TRMT61A,
TSLIG2, TSLIG3A, TSLIG3B, TSN, TSR1, TUBA1B, TUBA1C, TUBA4A, TUBB, TUBB3, TUBB4B, TUFM, U2AF1, U2AF2, U2SURP, UACA, UBAP2L, UBB, UBC, UFD1, UGDH, UHRF1, USP10, USP39, USP7,
VARS2, VAV2, VAV3, VTN, WDR1, WDR24, WDR26, WDR59, WDR75, WDR82, XRCC5, XRCC6, XRN2, YBX1, YTHDF2, ZC3H15, ZC3H18, ZC3H4, ZC3HAV1, ZNF787, ZRANB2
